Organism: Rattus norvegicus
Source: Alliance of Genome Resources disease annotations
Evidence codes: IEA electronic annotation

Associated genes (1):
- Slc4a4 (solute carrier family 4 member 4): implicated via orthology, IEA based on Slc4a4 (Mmu)

Disease: proximal renal tubular acidosis
A renal tubular transport disease characterized by an inability of the distal tubule to generate a sufficiently large hydrogen ion gradient between blood and tubular fluid.
Identifier: DOID:0061165
Synonyms: proximal type RTA; renal tubular acidosis II; type II renal tubular acidosis
Parent terms: is a renal tubular acidosis
Child terms with annotated genes: proximal renal tubular acidosis-ocular anomaly syndrome (1)
